# 14678979-Table2

Organism: Homo sapiens
Source: Harmonizome dataset GeneSigDB Published Gene Signatures
Set type: PubMedID
Association: gene-PubMedID associations by PubMedID of publication reporting gene signature
Measurement: association by data aggregation

Genes (18):
BCL2, BIRC2, BIRC5, CASP1, CASP7, CFLAR, CSE1L, IKBKB, LTB, PIK3CD, STK17A, STK17B, TANK, TNFAIP3, TNFSF13, TNFSF4, TRAF5, TRAF6

Study: PMID:14678979
Link: http://genesigdb.org/genesigdb/signaturedetail.jsp?signatureId=14678979-Table2
